Organism: Homo sapiens
Source: Enrichr library Jensen COMPARTMENTS
Set type: proteins located in a subcellular compartment
Resource: http://compartments.jensenlab.org/

Genes (2926):
ZBTB20 EP300 CYB5R5 RIOK2 DYRK2 GARS1 MED24 ARID2 NACC2 RPA2 HIPK1 IDE NASP MED13 ACOT7 AFF1 FBXL14 PSMB4 ARID4A WAC GINS2 SFMBT2 GLYR1 NCAPD2 NAXE
SLC25A22 MKNK2 TRIM22 PSMB6 UBR5 TADA2A WDR26 BTBD8 CAPN14 RPAP2 UTP6 ENC1 CFAP68 BLOC1S6 KPNA1 HIF1AN SETDB1 NCBP1 CD2BP2 AKT1 PHF1 CCDC91 HUWE1 MED16 WDR27
H3C10 SIM2 ZNF496 EID3 APOBEC3A MCM3 CARM1 ISY1-RAB43 NOP10 KAT5 POLE4 DAG1 EIF1AD PNISR TBPL1 RRM2B ASCC3 HSPB8 TYMS EXOSC7 H4C12 GFI1 CWC22 GIMAP8 H4C1
ORC3 PM20D2 HMGN5 GCFC2 SMARCA5 DUT ANAPC2 H4C2 CAMK2A FEM1B CCDC106 ZBTB34 ZNF74 INTS8 RNF44 RPS28 MED25 SMARCAD1 WDR19 ZC3H12A SUPT20H NSMCE4A ADPRS CDC6 RUVBL2
CTNNBL1 BDH1 TOX2 RTEL1 COPS7B DNMT3B ANAPC1 BIRC3 INA RNF34 PKMYT1 SNIP1 CTDSPL2 GTF2H5 SMURF2 SF3B3 PMS2 PPP4C CASC3 RARB HIRA UBOX5 FAM110C DDX39A DPP3
UBA2 ZNF281 KIF20B GMEB1 SP1 ELF2 NPLOC4 BCAS2 SGO2 INTS10 COG3 CREB3L2 OSBPL1A MED1 SGK1 TRNT1 POLR2H TCEA1 RBMX USP33 AFF2 PHF2 NR4A2 ERBB4 SMUG1
IPPK FAHD1 EYA2 TOMM34 SGF29 KMT2D TASOR2 SAGE1 ZNF638 PAPOLA GEN1 MAPK12 LSM2 NIPAL4 TERF2IP PALB2 NFATC3 ASCC2 NDUFS2 NEUROD1 HNRNPA1 HEYL FAM50A UBA52 HUS1
SART3 ATF7 ZBED11 MTREX LIN37 SNRPA SMAD1 INIP DGKZ IRF2 RPA4 PPP1R10 MAPK7 PDX1 GTF2E2 PDCD7 ZNF148 HOXA3 SLC4A1AP PLAGL1 SFMBT1 TEAD4 CDCA8 CELF1 CEP350
HEY1 HIPK2 PRC1 CSTF1 HMGA1 UBE2E1 MYF5 POLR3G MTOR CIAO2A EPC1 EIF4EBP1 ID1 CCAR1 YTHDC1 RC3H2 SMAD4 GPI UIMC1 DCAF7 C1D MYF6 RPTOR CHTOP PID1
ATRX POLI PARPBP DIS3 NCOA3 STAT6 PDCD4 DEK CAPN7 LONP1 SSU72 NUP42 ZNF420 MORF4L1 FCF1 RAD52 SNRPA1 HJURP C9orf72 MLLT10 STAT1 RTRAF EXO5 ALAS1 NTHL1
TICRR SUV39H2 SERPINB13 SMARCC1 GEMIN7 POP7 PYHIN1 CSNK2A2 PSMD2 MSX1 PTPN2 TMEM94 TBL3 EFTUD2 RAD51B LSM6 SNRNP35 CDKN1A PSMB10 RBM14-RBM4 WDR4 UBN1 NR1I2 BLZF1 SAMHD1
HNF4A AURKB TP53RK MBD6 CRCP FNIP2 MAPKAPK2 FNBP4 TRIM16 HERC2 FANCF STRADA PSMB8 ENSA MED11 BPTF NUMA1 CENPQ BANP CDK9 PSKH1 CSTF2T SENP5 TAF6L RAD54L
NR1D1 PSMA4 DNAJC7 DYRK1A CALM1 IER2 CHD3 RPS19BP1 TADA2B CCT8 AKIP1 RNF208 GORAB STK40 ZC3H11A CDC40 RAD1 CMTM8 LRRC45 ZMAT5 NUP88 MED8 ALDH1B1 POLD4 NIFK
MACROH2A2 RORA GEMIN5 YIPF3 DCPS OAS3 ATAD2 RAG2 CARF MED17 PPARD BRCC3 LIMK1 MAFK CENPN HAND1 SRSF6 PAXIP1 DTX2 RILPL1 RPS6KA3 CDYL ZNF217 PSIP1 LSM11
PKN2 HLTF SFTPB RHPN2 SLTM TLE1 TAF7L DDX52 ANP32A HNRNPD SAP18 RBM12 SP100 SOX6 TNIP2 CNDP2 INTS4 SRRM1 MAPK8 CBX1 IRF2BP1 MED9 PPP1R26 POU1F1 PPM1G
MED30 TIMM50 AKR1B1 DDX42 POLM FGFR4 HSPA1L DNAJC14 CHTF18 PPP1R8 THAP11 ATXN2L TDG RBFOX2 RLIM TM2D1 TSEN54 BRCA2 BRPF3 ASCC1 EDC4 POLR3A SELP YBEY CCDC62
FKBP5 PTPA MSL2 KLF5 RNMT HTT ARHGAP27 EID2 ATXN1L WDR3 NBN UFD1 TENM2 NUP205 BCLAF1 TERF2 OGT ZFHX3 PAK1IP1 PRDM1 NPAS2 RPRD1A DNTTIP1 RBL1 RBX1
ZNF394 MSH2 DDX47 RBBP7 ANKHD1 NONO RFFL MAGEA2 PKP2 INTS12 CDKN2D SLC9A1 TFE3 ANKRD1 SNRNP40 RPA1 EID1 HNRNPL POT1 CSTPP1 MED10 TRMU SPAG17 DAZAP1 NR4A3
PBX1 MAPK4 DPF2 USP28 RPS6KB2 BRF2 WDR77 ADD1 TOMM40 SRSF10 TOPBP1 HSPB7 NEK6 PRKAB2 LPIN1 TCEA2 ISG15 FUS CENPW RPP21 HDAC1 SOX7 ATXN7 CENPS CTDP1
POLQ HSF4 DCP2 UBE2V2 FBL STX5 GTF2A1L ESCO1 AIP NUP107 ZBTB18 PSMD13 GATA5 CCNC CETN2 POLD3 GLRX2 PMEPA1 FEN1 NFU1 CPSF7 FLYWCH1 CLSPN XRN2 GPATCH2
AXIN2 RBM19 CXXC1 SMC2 BAP1 CRTC1 PIAS3 FYTTD1 H2BC18 NELFE CASP6 POLR1C SREK1 FBXO34 MSANTD1 LAP3 METTL14 FSBP POLE2 ING4 TAF13 LYRM1 RFC4 UTP18 NAV2
SUPT5H SIX2 CCDC181 TOLLIP RCOR1 NXF3 PSME2 RPAIN NR1D2 FANCD2 SMAD2 ALDH3A1 MAU2 ARHGEF5 CDC26 POLA2 MAFG PIP5K1A RNPS1 PALS1 EZH1 ELP2 SKIL TTF2 CDK8
GRIA3 HDAC6 FANCL CDC25A PRIM1 LTV1 EIF4ENIF1 MED12 NR1H2 PRDM9 DMTF1 APEX1 RBM14 ISG20 TOP2A HNRNPR INTS14 CBX4 PHF6 PSMF1 TAF1C CENPC IMP3 CNP HOXD3
TXNL4A KYAT1 WBP11 MBD3 FANCM CHEK2 KYNU IRF2BPL PSMD9 TNR PCBP1 CEBPG FBXO5 PLEKHA1 TCEAL1 AKAP8 NOCT CSTF3 TRIM29 XPA ZNF12 BRSK1 PHC1 RFC2 PTHLH
MED4 MTDH HOXB7 FANCA RGN NSRP1 CCDC59 SETDB2 NCOR1 TRRAP SNF8 CDK4 TPX2 NRBP1 DYDC1 ESRRG MED29 DYNC1LI1 GMNN CD79B DNAJC8 AKAP17A NDUFB5 FOXM1 ANKHD1-EIF4EBP3
KAT8 E2F3 RFC1 HIC1 HOXB13 HDAC2 ESRP1 DECR1 CALM2 RIF1 CRTC2 RPS6KB1 MCM7 PAX8 HEXIM2 ZNF639 DGKI UBR4 EME1 HMGN3 AHCTF1 FMR1 WRAP53 PITPNC1 POLR3C
SOX3 HAUS6 ZNF641 SPRY1 CEP57 UTP3 PRKCB AGO1 DCAF11 TRMT6 ZC3H3 ELOC SENP3 MCM10 H4C5 PRDM4 RBM25 E4F1 WDR13 MED23 MICAL3 MINDY1 GCAT PRKCA NSMCE1
LRCH4 BANF1 PHF7 LRGUK BIRC5 UBTF JUN RBPMS DMC1 POU4F1 ASH2L SMCR8 RBM11 NR2F1 PSMG1 MCL1 MGLL NR2C2AP SMARCC2 POLR1F PSMB5 SURF6 HDGFL3 XRCC1 TBX5
MINDY2 PRKDC DZIP1 RPS18 MYOD1 POLR1D RECQL5 GCK MORF4L2 CHEK1 PSMD3 NR1H3 SF3A3 H3C12 TAF5 RPL3 KDM6B TSLIG2 IBTK REV1 PSMA6 GEMIN8 BMS1 ANO2 ITFG2
UTP15 ATF7IP GOLIM4 MEF2D MIS18A POU2F2 PPIP5K1 NGFR EAF1 PPP3R1 POLA1 NUDT21 USP2 PSMB2 RREB1 FANCI SPOP KAT6B ING5 ZZZ3 NR3C1 L3MBTL1 ICE2 FAM32A INTS1
RNF187 AFF4 XPC PPIE TRIM33 HOXC8 ACTB PELP1 TBX15 ZDHHC7 MYO1C RYBP DHX16 APC SPRED1 HNRNPK RAD51 PDXK RTF1 TFEC FOXO4 MYBBP1A SUGP2 MTF1 PHAX
POU2F3 ETNK1 SAP30BP ZBED5 POLR1A CERT1 ZHX2 CPT2 CTNNBIP1 EFCAB13 SPATA24 STRN3 DNA2 PHF12 C1orf56 CIRBP HDGF FGF1 GARIN2 ELAVL2 FBXL4 ZNF143 SNRPE PTMA KDM5A
KIF4B RPP40 NR2C2 PRKACB ANXA1 COASY RGS3 ZNF470 SF3B2 U2AF2 POLR2A ZMYM5 ANKRD2 H3C15 DKC1 TAB3 H2BC26 ALKBH8 WRN YLPM1 TAF12 MTF2 FANCG AP5Z1 ZNF318
SRSF12 SNAPC5 CWC25 ALKBH5 DDX46 APOBEC1 THOC5 DYDC2 MMS22L DBF4 DPH3 BACC1 SKIC3 ZMYM2 H3C8 CCDC51 GCH1 ELP1 STN1 PRKAB1 TRIM66 DBF4B GATA1 UBQLN1 WDR33
APRT SRSF5 DEPDC1 COIL UTP25 CENPF LSG1 XRCC5 SOX10 MED26 TATDN2 PCIF1 IP6K2 SETD1B ETV4 CUL4B ETV3 RPS2 GTF2H4 KLF4 ABTB2 STUB1 BAHD1 NKX2-1 H4C14
SMAD9 GEMIN4 GTF2B ECI2 FOXC1 ZNF22 TAF8 HBP1 EPB41L2 ITPR3 CLEC7A TESK2 JAK2 SETD3 ADRM1 WDR46 RRP7A GTF2IRD2B CHFR RBM39 FNDC1 ZIC1 NOLC1 STAG1 TMEM192
NABP1 SEC13 GID8 NFS1 SALL2 SPIDR USP34 SOX12 ZBTB48 UBB CHUK KEAP1 N4BP1 PEAK1 MYO6 CIART NXT2 RNF6 AURKAIP1 TAF6 FGFR2 SON NOB1 RBM15 MRTFA
UTP11 PSME3 EXOSC10 MAP3K2 HES5 MRGBP ADAT3 NR5A1 RAD9A TSHZ3 MYC HMG20B KLHL20 ACTL6A ATM POLR2B ELAVL1 KRT8 EIF3L ATXN7L3 CHAMP1 ZMYM1 USP7 DROSHA CENPK
RSRC1 AHR RPS4Y1 CBX7 KDM4D SIVA1 PHF8 NR6A1 HRH1 NEIL2 BCL9 PRDM14 SYVN1 NSMCE2 KNL1 STXBP4 WTAP NSD2 TMEM70 SENP6 H2BC12 RPP38 RRP36 CDK13 TIMMDC1
SNRNP200 CBX6 CBLL1 SMAGP WDR12 FAM9B UTP14A PRPF40A PCBP2 STAM2 CPSF6 SRSF9 ZC3H13 MAPK3 ANAPC16 RPSA PRPF6 ASF1B SKP2 ELOA FOXA2 SQSTM1 PSMC1 KMT5C CTCF
PNO1 ANKS1A TBP CPSF1 BRCA1 PHC2 CENPI UBE2I LSM7 CABIN1 SAE1 ARID1B HDAC10 ERCC6L NAMPT NELFB PSME4 WAPL XIAP CCDC174 PPP2R3B CRTC3 H4C6 KMT2E TTF1
PSMD14 TGIF1 DCLRE1A BAIAP2L1 ZBTB10 GATA6 COPS5 PNPO IK HEMGN PSMB1 BRMS1 RCL1 THRAP3 SYNE1 PPP2R5C PRELID1 EIF3E ETHE1 MAP7D3 ALYREF MASTL NMNAT1 FBXO3 POLR1H
ANAPC15 GTF3C3 SUGP1 SOX13 PEX19 IGFALS AFF3 SRSF1 MKNK1 HEXIM1 APTX STAG2 LIN54 TIA1 TCF3 TATDN1 CDCA7 MYG1 FBXW7 HS6ST2 PSMD8 EVX2 NRBF2 ATF6 ETV7
RPS15 PWP2 RBM5 PSMD6 WDR75 NUP37 PARP9 DNPEP FEM1C NOL11 POLE CUL2 MORC4 SSH1 SETX PIDD1 ZNF260 CKS1B ASH1L USP8 H4C9 CASP8 TIMM17A ANKS1B CCNK
QRICH1 NEK7 MBNL1 ZCCHC12 USP22 ESRP2 MED19 RARS1 RING1 ODAD2 NEDD1 RAI14 SCO2 KDM4A HDAC5 SNU13 CENPT UBC CDC7 RAD9B ELMOD1 TIAL1 PTK2B POLR1B ATG16L2
ANAPC4 RPS13 PCLAF PPARGC1B RPS4X EXOSC8 STRA13 UQCRC2 SF3B4 CHD2 HOXC10 ESR1 TRIP4 RPS3 H3C7 FAAP100 CREBRF SBDS DDB2 RPRD2 CHD9 ARID5B WEE1 HAT1 ARGLU1
IFI16 KPNB1 TRIM25 BMAL1 SMAD3 PRKACA SMC1B MSH3 CSTF2 CDK7 TAB1 COPS7A CPSF2 KAT7 RPS3A ZBTB25 NOTCH3 KPNA6 SS18L1 TSEN34 NOP14 ECD CCNE2 GZF1 EYA3
GTF2F2 GRHL2 GPS2 SKIC2 TOPORS TRMT61A NABP2 ZNF480 GABPB1 ZNF263 ESR2 HCFC2 COMMD1 CC2D1B GINS3 SATB2 SPEN UTP4 RNF7 HSPA1A MEF2C POLR2I IPO8 STAT5B KLHL7
LSM10 ATP5PD NELFA KDM5C CENPM REST DDX20 RARA ANGEL2 SLX1B IL15 RAB11FIP3 KLHL8 RPS20 GRB2 MAPK14 DHX9 RNF111 ADIRF PLCB3 DHX8 SLBP SUMO3 ATF1 RANBP3
SUPT3H H2BC21 MAP3K7 CDC34 FAM76B LIG4 CRYAB CDC25B YWHAZ RAD51D CACTIN TRIP10 CENPL ADK TRPM4 GTF2A2 MYT1 CLK2 SNRPB2 PLK3 PARP1 MTA3 GRHL1 PRMT1 RAG1
RMI1 RPS15A PHACTR3 VPS72 MSH6 DUSP3 OPTN HSBP1 RNF4 JMJD6 PEG3 ELOA3BP SUMO2 RCC1 POLB RBBP8 YEATS4 TNRC18 TCF7L1 STARD9 ATP10D TNNC1 PNN HOXA2 H2BC3
TBL1XR1 ZNF473 XTBD1 BBX KAT2A ELK1 HIVEP2 NPAT SH3D19 DAPK3 ELOF1 ELK3 MED21 THRA USP45 TGS1 REL DHX37 SIN3B TRIB3 ID2 SP140 MIEN1 DAP3 RPS8
SMARCD3 MIF HNF4G KDM6A CBR3 DDI2 SNW1 WDR5 SAP30L NMD3 PRKACG LIN9 CAMK4 TERF1 CRNKL1 TRAP1 THNSL1 HSD17B1 RBBP4 POLR3GL SNAPC1 SUPT7L CLOCK SNRNP25 GATA2
UAP1 ASPSCR1 NCBP2 PBRM1 POLN TSEN15 PTK6 H2BC14 MGA ATXN1 IRF3 PRKAG2 KLK6 SMNDC1 HNRNPH2 RRM2 RBM4 RRN3 NOC3L TEX10 HTATSF1 LMCD1 THAP7 ELL3 DNAJB6
PPIL4 DR1 PPARA PARP10 E2F6 PAK2 HIKESHI TRDMT1 NCAPD3 TBL1X CLK3 HCFC1 NUP50 TAF15 CAMK2G TRIM45 HDAC3 POLR3E TAF7 SRY ELP3 NCAPG2 MED13L NSD1 TPR
TEAD3 BRPF1 ATF2 ONECUT2 ELOB HNRNPM DCTN5 PAX6 NTMT1 HDAC4 OIP5 DUSP4 DDB1 FHL2 POLR2D MORC3 POU4F3 INTS5 MED14 GPS1 DUSP10 RXRG HIPK3 TRA2B TAF9
LTA4H HNRNPUL2 ZC3H18 MAPK1 IMP4 POLR2G FOSL2 PPP1CB MCMBP RBM7 GTF2E1 HMGB1 LIG1 FAAP24 NOTCH4 ERF KAT14 ERCC8 PRKAA2 SNRPG SCAMP2 NANOG GRAP2 EXOSC6 VIRMA
RPS16 TP63 NR1I3 FZR1 ZBTB7B FOXP1 RNF8 TRIM8 IDH3G ATRIP INTS6 SSRP1 INO80C HOXD11 RPS7 CFAP263 HNRNPH3 UBE2T DUSP16 PDCD11 TAF1B ARL4A RFX1 SNRNP48 CEBPB
H2BC17 IKZF4 THRSP SCNM1 RPS10 TSR1 PRMT6 IFI44L EXO1 RPS5 INTS2 CIB1 YAP1 STXBP1 CDC16 THAP1 SEL1L3 TBCB THOC3 NHEJ1 SCP2 FAM193B CDK12 DGCR8 E2F7
XAB2 RANGRF SET SMTN TP53BP1 POU2F1 DNMT1 ZBTB32 CBFA2T3 NKX6-1 MED20 EAF2 PXN BTBD10 CPLANE2 ORC5 CSNK1A1 PARG ARID3B PPM1A BABAM2 RELA ALX1 COPS2 SPRTN
NRF1 ENG SUMO1 RAD50 NKX2-2 H2BC15 DDX11 POLR1G SNX18 FAM131B JUNB H3-4 CASP7 AQR PTGES3 KDM1A MCM4 BRF1 RXRB NPAS3 CCAR2 NFAT5 H3C1 MAFF RAD23B
NDRG2 MPHOSPH10 ACD ENY2 NR4A1 NPAP1 H3C6 CUL7 AGGF1 PPP1R12A ESRRA UBE2L6 ZMYM6 CCNG1 JMJD1C TP73 ANKRD23 HPSE NFKB1 CFAP45 GTF2IRD1 EGLN3 SF3A2 UTRN PSMD4
NPM1 KANSL1L DFFB RPS11 ZMIZ1 CAD DUSP11 MCC ZHX1 PPIG RNGTT RGS14 SDHB NAA38 NFATC1 MED15 DDX39B YAF2 TCIM USF2 TAF1D ZEB1 CARD8 YBX1 HNF1B
WBP4 HDAC9 VEZT ESCO2 SPTBN4 LEO1 SALL4 CUEDC2 AIRE SRP54 DHX38 JARID2 SOX17 JADE1 RAD17 ARID4B KDM1B CSNK1D HOXB9 PEX3 SAFB2 NUCLEOLIN H3C2 TEAD2 PRMT2
PGCKA1 SOX2 H4C4 LEF1 SYNCRIP XBP1 FABP5 BOD1L1 CAVIN1 NAT10 ZBTB14 PSMB3 GLIS2 NAA25 SIRT6 STAT3 OGG1 EPHA6 PSMD5 ZRANB2 HNMT FRG1 BMP2K GATAD2A CCND3
CUL4A ZFTRAF1 PRMT7 ISG20L2 MAP2K6 DPPA4 POLR2K NR2F6 DHX33 C19orf47 MAF1 HSF1 ZCCHC8 CUL3 PATZ1 PHF13 EZHIP MAML1 USP51 TFDP1 SPAG1 KDM3A RUNX2 NR3C2 SLC44A1
ZNF500 GDF11 CEP152 EXOSC5 CHD5 DUSP7 NEIL1 GINS4 MIER1 NUP214 TAF1L MYOG TP53BP2 SRSF3 ERCC5 ARIH1 ZNF335 DEAF1 HADH NDUFA9 USP1 COPS4 PRPF18 GTF2H2 ZMYM4
MYO16 RNF20 PSMC4 H3C3 E2F5 WASHC4 XRCC2 CDK2 PDPK1 GTF2I LRRCC1 SOD1 SKIC8 WDR82 PSMB9 ANXA11 EXOSC3 LSM3 USP39 CDK5 PRKD3 DACT1 MEAF6 XPO1 RCHY1
RBBP5 PCGF2 CFAP20 RNF40 FOXH1 ASXL2 ALKBH2 PRPF40B ZNF768 TP53 PSPC1 GLIS3 IPMK METTL17 CCNO AGO2 ZFPM1 CIRSR SNRPC CSNK2B LSM5 MDM4 RPS6KA2 INTS7 MAS1L
JADE2 ERCC4 RBL2 U2AF1 NFKB2 DCAF13 HMGA2 PES1 CENPV EPM2AIP1 IL17RD WEE2 DUSP5 BTRC HNRNPAB MLLT3 BTAF1 SOX4 MFSD8 CCNA2 IFT38 NIBAN2 KDM2B TSPYL2 PA2G4
ETS1 PHF21A SLX4 RBM8A PSMC3 PFDN2 UPF1 TOE1 FANCE VHL RNASEH2A PPP1R12B CBX5 ZNF45 PYGO2 H1-0 RSPH4A PRKD2 H3C11 BASP1 ERBIN SIN3A UGDH TOP2B XPO4
EHF MAML3 UBE2C TENT4A NR1H4 RAI1 TKT BUB3 SETD2 MNAT1 HIF3A ILK PSMD11 ATP6V0A1 RPS27 POLR2E SHQ1 XRCC4 GSDMD NDUFV3 HDAC11 CHAF1B CCNT1 ESRRB MDFIC
PEX2 CENPH COPS6 UROD SAFB HELQ MCM3AP AKT2 ARRB1 CBX8 LMNA SMARCAL1 CDC5L PRKAG1 KHSRP NR2E1 POLR2C CDCA5 ELAC2 VWA5A CYTIP PAX4 ZFPM2 POLR3D NDUFA13
MEF2A STAT2 KMT2A PLK1 PKP1 ADARB1 EHMT1 PSME1 TIPIN SCAF8 C9orf78 CCNA1 RDM1 NAIF1 ZNF350 KLF9 NRIP1 BARHL2 KPNA7 E2F4 COPE NCOA1 H2BC8 ZSCAN10 EGLN2
GLI1 KPNA5 RPS12 CHD1L BRIP1 PQBP1 MAPK6 GGA1 DRG2 ANKRD11 MVB12A AEBP2 LLGL2 CGRRF1 RNH1 FANK1 CENPO BAZ2A BAHCC1 HNRNPA2B1 PHF5A PTBP1 NUDT16 PTEN POLD1
H3C4 RNPC3 CSNK2A1 APLF MPLKIP ZNF436 POLR3K GOLGA3 TRMT1 HMGCS1 TFAP2C USPL1 PSMA2 RPS27L H3-3A CENPA ACOX1 PAX3 RUVBL1 MRPS18B CACYBP NOTCH1 HNRNPF PPP6R3 COG5
MBD1 SMURF1 KMT5A SCAF4 STX1B BDP1 MCM8 MUS81 PRP4K TRIM69 TCF20 HAUS2 HSP90AB1 SKAP2 PPP2R5D TRMT112 ZMYM3 TP53INP2 TRMT10C SP4 RAD21 MAPK10 MAPKAPK3 DPY30 UBE2D1
RPS6KA4 STAT4 SRRM2 DDX49 PRPF8 ARID3A PPP2R2A DEDD2 SMYD3 RPS25 GCKR ARID5A MLL4 NUAK1 TOP3A PLEKHA5 TOP1 ANAPC11 NMI VEZF1 SF1 H2BC11 MIOS WDR43 CREB3
PRPF3 HIF1A ADAM12 ICE1 NFATC2 AGTRAP URI1 NDUFB4 DUSP6 DOCK1 PUM3 GEMIN2 S100A14 TAF2 ELK4 EIF3B RPS27A POP4 CTNNB1 ACSS2 TBL1Y KDM3B IWS1 BCL11A SMC4
PPP3CA TAF4 E2F1 ESF1 RPP30 IQCB1 GPN1 SIRAL1 PYM1 THOC7 CEP164 TRPS1 EPAS1 ELOA3P EED NQO2 GRHL3 MDH2 SUFU RFXANK NSFL1C NOP56 SEPTIN4 APBB1 SECISBP2
PRPF4 PDS5A POLR2J2 ORC4 PSMD7 TNIP1 RPS14 ZPR1 DOT1L CAPG EPC2 COP1 LUC7L3 MYEF2 EVX1 TSLIG3B GTF3C1 SMAD7 POLR2J PPARG XPOT NR0B2 DNAJC2 CTSA POLL
PLCB1 FERMT2 CSNK1E VRK1 PKN1 DMAP1 WT1 SYMPK PSMA5 RPS6 WDFY3 KDM4B UHRF2 ANAPC7 NOC2L FANCB NOP58 SRA1 PHF19 MED31 C16orf46 SLC26A11 HSPH1 PHC3 MBD2
PDHB AAGAB POGZ NR0B1 CTDSP1 HES1 CENPP BRMS1L PDIK1L L3MBTL2 ARFGEF1 GPKOW ATF4 MEOX2 SKI CIAPIN1 ELF1 CREB1 PPARGC1A AR MRTO4 UPF3A USP10 ID3 SRSF7
PSMA3 UBA7 DDX21 CMTM2 ANAPC10 MINDY3 SRSF4 HNRNPUL1 MLIP GATA4 ZMIZ2 HMGN1 LITAF ING3 PML ZC3H14 ERCC1 PABPN1 CBY1 RB1 H2BC9 FAN1 EXOSC2 SETD9 TAF11
NIPBL GPBP1 SNRNP27 GAR1 KDM5B KMT2C RAD51C SF3A1 NXF1 CPSF4 PRKAA1 CCNB1 RFC3 TRERF1 LORICRIN ZBTB1 MCRS1 HOXB2 USF1 ARL6IP4 RBM48 CDK1 TERT CELSR1 HINFP
NHP2 TFIP11 EYA1 PRKRA DAXX PPP1CC EXOSC4 GTF3C2 NUP98 DCLRE1C H4C3 HOXC6 NOC4L LMNB1 ILF3 CBLB INTS3 CPSF3 MUL1 CDT1 NUDT22 MYO18A GTSE1 FDPS GTF2H3
TSLIG1 SRSF11 RPS17 LOXL2 BABAM1 H4C8 RSF1 KIF23 ABITRAM USP48 PWWP2B PSMC5 UBE2B RRM1 PRPF19 NXT1 H2BC7 ARPP19 MAPKAP1 CTBP1 POP1 CDC25C POLK TFAP2A SARNP
MED28 ERCC2 ERCC6 CLP1 BRD4 INSM1 ANLN MAX CDX2 BCL6 ZNF385A LSM4 NUDC DTL STK38 THOC1 SMC6 POU4F2 VPS37A CSE1L PRM1 BLVRB WDR36 TONSL WIPI2
RTCB RBM3 IP6K1 PCBD1 CENPU ZNF367 BAZ1B DDX23 ARNT NKRF ZBTB16 AKAP19 ZFR NKAP RORC TAF10 HELZ2 MPHOSPH6 KAT6A CHD4 KPNA3 UNG PER2 MLLT1 HPGD
AK9 NOL9 CIITA SF3B6 EXOSC1 BCL9L DNAJB1 IKBKE RPS6KA6 ALKBH3 ELP4 KCTD10 ZBED8L DDIT3 PTAFR ETS2 ABCF1 ATN1 IPO5 TAF3 NR5A2 CCND1 ZBTB33 H2BC4 SREBF2
SYCP2L ZBTB11 KCTD13 H2BC5 SFPQ IRF1 ZBTB17 KANSL1 SNRPB SMN1 RAB11FIP2 CDKN2A PPIH MGMT GIT2 DKFZP686D09174 MTIF2 DDX17 TJP2 NCOA6 OSBP HNRNPH1 NUGGC ZIC3 CUX1
KAT2B SMARCD2 BRD7 SNX27 SYAP1 PGR NUP153 GOLGA4 ING1 PAPOLG ATOH8 UBE2D2 ZNF326 CMPK2 H2BC13 TDP2 WDHD1 FAM222B KANSL2 SLC2A4RG CADPS2 ZNF541 H4C11 PRMT5 POMP
MED22 PIAS4 PTPDC1 NXF2B RBM15B KLF12 MCM5 TSEN2 ZBTB42 CASP3 BCL3 SUPT16H FOXO1 KRR1 GNL3 SRPK2 H4C16 ATPAF2 SNRNP70 GTF3C6 NFYC NFYA CDC20 GABPA PIAS1
SCAF11 GTF3A ADD3 TAF9B RUNX1 TADA1 AAAS ZNF438 NEIL3 XRCC6 PPP5C TAF1 H2BC6 FANCC MTA1 MAGEA2B UCHL1 IRF8 MAP2K3 HDAC8 RAN ATR GTF3C4 FTO NXF2
TEAD1 REV3L THOC2 MIDEAS ITPKC NACC1 ZNF830 CUL1 BNIP3 MED18 MRPS26 METTL3 ZNF174 SATB1 MAD2L2 POLR3F MDC1 H4C15 PDS5B SREBF1 UVSSA EMSY PRM2 MBD4 TNIK
ZMYND11 MBIP RARG ANKRD12 CCNL2 SIX5 PCF11 MECOM ATF5 POLR2M ORC2 IRF4 FABP1 ZC3H8 DLD XRCC3 ZRANB1 PSMB7 PACSIN3 RTCA PSMA7 RNF168 KPNA4 PACSIN2 VCP
SUZ12 PDK2 PHF20 BARD1 UBR2 LIG3 DNAJB4 POU5F1 FOXO3 FOXD3 PIN1 CCNB3 MTMR3 STK11 ABL1 KIAA1958 BOP1 SUPT6H TRIP12 RUNX1T1 TMUB1 MAML2 MAGEA11 NFE2 SIAH2
MAPK9 CCNT2 RPP25 SYNE2 H4C13 GOLPH3 MLST8 PSMA1 FLII MCPH1 HINT1 SP3 SMC1A HNRNPC PPHLN1 FOS SALL1 ACIN1 POLR1E NSMCE3 AKAP8L HEATR1 MUTYH CYP24A1 UBXN7
SMARCA2 MMS19 TARDBP NUFIP1 PPIL2 TUT1 KDM5D ISY1 NFKBIL1 ATXN3 THOC6 SLC39A7 RBBP6 GLI3 SMC5 PPP4R2 MRE11 SART1 POLE3 GADD45A CDC27 HNRNPA3 TTC5 GATA3 SF3B5
TAF5L MRPL10 MSL3 ERCC3 CHD8 CHD6 UBE2D3 PPRC1 MCM6 TIMELESS XPO5 PPP3CB RNF169 MDM2 NFYB U2SURP DGKQ FBXO32 RECQL NUP35 DDX1 FUBP1 SMC3 POLH RPS29
POLR2J3 POLR2L TNRC6A ASF1A PLA2G4C PPID PYGO1 SINHCAF TNFSF13 RBM27 CDKN1B CAND1 SUDS3 CMTR1 MSC ZNF202 MITF ORC1 SPR NFIA MLH1 BRD1 RPS6KA1 BAG6 MTA2
MED27 RPS24 LRPPRC DIMT1 MEN1 KHDRBS2 NENF HNRNPU SETD7 ING2 ZBED8 PMF1 GATAD2B CAMK2B SCMH1 JADE3 ANAPC5 SNAP23 SMARCA4 KPNA2 DSCC1 ATF3 TFPT CCNH TCF7L2
KHDRBS3 CCT4 MSL1 API5 IRF9 GLI2 ISL1 SCAI NLK IPO7 KDM4C HSP90AA1 RPS26 MTRR INTS9 DUSP18 E2F2 CCNB2 GEMIN6 LIN52 EIF6 NVL GINS1 FAAP20 FAU
PCNA ABRAXAS1 CEP162 CDK6 VPS25 DNMT3A CDC14A SRF MCM2 RPS21 LARP1 RAD51AP1 MED7 HDAC7 MAPK11 MBD3L1 SCAND3 ELL2 THUMPD1 YEATS2 LHPP CPEB1 JMY SNRPD3 H3-3B
H2BC10 NFRKB STK24 CCNE1 RPP14 TAF1A TRIM27 EXOSC9 CDKN2B HOXC5 KATNIP IVNS1ABP SF3B1 RELB EGR1 SLU7 PAGR1 RBP1 RPS23 ELF4 MAGI1 WWTR1 TRIM28 RUBCN SETD1A
GTF2F1 FOXK2 AKT3 CASZ1 INTS13 AKIRIN1 CDC14B CTDSP2 ARHGAP28 BYSL SH3BGRL2 TUBGCP2 SHOC2 ACLY ARID1A RORB POLDIP3 MPPE1 RFC5 USP43 HNRNPA0 METTL1 THAP12 ZNF175 CRABP2
CDK5R1 AURKA RPA3 TLE4 EP400 HEY2 CXADR SMAD5 DFFA CNOT12 BMI1 MRPL46 MPG RNF38 PAF1 ABCG1 CLPX PSMC6 TGOLN2 DPP8 SIRT2 SUV39H1 RHNO1 UBE2N CALM3
RACGAP1 CCNDBP1 GTF3C5 CDC73 SNRPD2 MED6 PHB1 SRSF2 PPP1R13L TFDP2 RPRD1B VDR ZCRB1 CDC23 RPL11 EPN2 KANSL3 ACBD5 CREBBP PALM POLR3B SORBS1 COPS8 RXRA FKBP4
LARP7 NDUFB6 EIF4A3 YME1L1 GMEB2 ZNF540 TOX4 ATXN2 KDM7A RRP9 NCOA2 RFWD3 NCAPH2 POLR2F RBPJ EZH2 SNRPD1 RMI2 DDX3X CEP70 WDR18 CAMK2D NEO1 CTR9 AFDN
PSMD1 NSUN2 IMPDH1 PSMD12 SENP2 SMARCE1 LAS1L ORC6 AKT1S1 AEN RERE MAPKAPK5 THRB SMARCB1 TGIF2 INCENP UBE2Z DHODH SOX9 UTP20 SNCB TCF7 NCOR2 KDM2A PSMD10
ALDH6A1 CIAO2B CEBPE AFTPH PADI4 UTY HAUS3 CMAS PARK7 PRPF31 KHDRBS1 H2AX PPP1R13B MED12L CDC45 MYBL2 TAF4B RAD18 RIOK1 PPP4R3B ETV5 ECSIT U2AF1L4 DDX5 CKS1BP7
SPATA13 VIL1 SMN2 SNAPC4 CDKN2AIP SH3RF2 OPA1 CCNL1 TENM1 PTPN23 MPP4 PASD1 PUF60 IRF7 NR2C1 RBM10 SRI POP5 OLR1 TLE3 UBN2 NUTF2 GTF2H1 PIP4K2B NOL6
CCND2 CLNS1A PARP2 SRRT SYBU UPF3B PLRG1 SPAG5 ALPK2 CBX2 HOXC11 STAT5A DHFR CGGBP1 CDCA2 NOL4L NECAB1 SKP1 NEDD4L SAP30 PTPN14 ADAT2 CNOT7 TUBD1 C8orf44
NSD3 FAM20B NEK11 H2BC1 HNRNPDL USP21 HTATIP2 MATR3 BNC1 RRP8 PRKAG3 GTF2A1 SLX1A NSMF STAMBP POLD2 BUB1 SENP1 COPS3 RPS6KA5 HSPA8 PSMC2 KIF4A ANKRD28 RNF2
NELFCD BLM SNAPC3 FSTL3 LUC7L2 ANXA13 GATAD1 HABP4 AP3D1 SNRPF TADA3 HMGB2 TIRAP ILF2 UBP1 MIS18BP1 ADAR ZNF451 SNAPC2 RPS9 SCRIB SAP130 FABP7 A1CF STOX1
CXXC5 INTS11 PIAS2 GNAI2 SIRT1 ELOA3DP CDKL5 COPS9 HYPK SMAP2 TXN ZHX3 PATL1 DNTT RBM22 ITGB3BP SYTL4 MSRA BCORL1 TP53INP1 CPSF4L CHML PPP1CA ELL RPS19
PRKCD MLXIPL HR EPN3 AP3B2 COPRS SLFN11 SGO1 KIF20A PFKFB3 CLINT1 ELOA2 FIP1L1 TLE2 IARS1 SUPT4H1 SMYD2 TINF2 MCTP2 PNKP ATP5PB DTX3L MAGOH NOTCH2 POLR3H
BRD8

Set: Nucleoplasm
